Cell type: ILCs, small intestine
Species: Homo sapiens
Database: Human Reference Atlas ASCT+B tables
Located in: Lamina propria/Gut associated lymphoid tissue (GALT)
Organ: small intestine

Protein markers (3):
KLRB1, IL7R, KIT
